# THAP1 K562 HG19

Organism: Homo sapiens
Source: ChEA3, ENCODE ChIP-seq library
Content: genes bound by the factor in one ENCODE ChIP-seq experiment

Putative targets (1630):
AAGAB, AARS2, AARSD1, AATF, ABCA17P, ABCA3, ABCB10, ABCB8, ABCC10, ABCC5, ABCE1, ABHD12, ABHD3, ABHD5, ABITRAM, ACAP2, ACAP3, ACCS, ACOT7, ACOX3, ACSF3, ACTN1, ACTR3B, ACTR5, ACTR8,
ADAT2, ADK, ADO, ADPGK, ADPRS, AFF4, AFG3L1P, AFTPH, AGFG2, AGO3, AGPS, AGTRAP, AHCYL1, AHI1, AHI1-DT, AIF1L, AIFM1, AIP, AK2, AK9, AKAP17A, AKAP8L, AKT1S1, ALG1, ALG12,
ALG8, ALG9, ALKBH4, AMDHD2, ANAPC1, ANAPC10, ANAPC2, ANGEL2, ANKRD12, ANKRD13C, ANKRD13C-DT, ANKRD16, ANKRD30BL, ANKRD37, ANKRD39, ANKRD40, ANLN, ANO8, ANTKMT, AP1B1, AP1G1, AP1M1, AP2A1, AP2B1, AP2M1,
AP3M1, AP4E1, AP4M1, AP5Z1, APBB3, APC2, APOM, ARF1, ARF4, ARFGAP3, ARFGEF2, ARFIP2, ARFRP1, ARHGAP12, ARHGAP22, ARID1A, ARID3B, ARL16, ARL4A, ARL6IP4, ARL8B, ARMC10, ARPC1A, ARPC2, ARPC4,
ARPC4-TTLL3, ARPC5, ARV1, ARVCF, ASF1B, ASH2L, ASNS, ATAD3A, ATE1, ATG16L1, ATG2B, ATG4A, ATG5, ATP11A, ATP5F1E, ATP5PO, ATP6V0B, ATP6V0C, ATP6V0D1, ATP6V1C1, ATP6V1H, ATR, ATXN10, AUP1, AURKA,
AURKAIP1, B3GALT6, B4GALT3, B4GALT7, BANP, BAP1, BAX, BBIP1, BBS1, BBS10, BBS12, BCAP29, BCAS2, BCR, BDP1, BEND6, BHLHE40, BICD2, BICRA, BLOC1S5, BLOC1S5-TXNDC5, BOD1, BOD1L1, BOK, BOK-AS1,
BOP1, BPTF, BRD3OS, BRIX1, BRMS1, BRPF1, BRWD1, BTBD10, BUD31, C1GALT1C1, C2CD3, CAD, CALR, CAMK2G, CAMKMT, CAMLG, CANT1, CAPN10, CAPN7, CARD8, CARD8-AS1, CASC2, CATSPERD, CATSPERG, CBL,
CBLL1, CBX6, CC2D1B, CCDC124, CCDC137, CCDC142, CCDC191, CCDC25, CCDC57, CCDC59, CCDC7, CCDC86, CCDC88A, CCL15, CCNB1, CCNH, CCNL2, CCNT2, CCT4, CCT6A2P, CCT8, CD164, CD2BP2, CD46, CDC42EP2,
CDC42SE1, CDC42SE2, CDC45, CDCA2, CDK5RAP1, CDK5RAP2, CDKL3, CDKN2AIP, CDNF, CELSR3, CENPBD1P, CENPL, CENPN, CENPO, CENPU, CEP104, CEP152, CEP162, CEP19, CEP41, CEP76, CETN4P, CFAP263, CHAF1A, CHAMP1,
CHCHD3, CHCHD5, CHD9, CHFR, CHMP2A, CHMP2B, CHTF18, CHTF8, CHTOP, CIAO3, CIAPIN1, CIB1, CIDECP1, CIRBP, CITED2, CKAP2L, CKLF, CKLF-CMTM1, CLASP2, CLCN6, CLCN7, CLN3, CLN8, CLPB, CLPTM1L,
CNNM2, CNOT1, CNOT4, CNPY3, COA7, COASY, COG1, COG2, COG7, COIL, COL6A4P1, COMT, COPS5, COQ2, COQ4, COQ7, COQ8A, COQ9, CORO1C, COX19, COX4I1, COX6B1, CPEB4, CPLANE2, CPSF1,
CPSF4, CRADD, CRELD2, CRIPT, CRK, CRKL, CRLF3, CRTAP, CRYZL1, CS, CSDE1, CSGALNACT2, CSNK1A1, CSNK1G2, CSRNP1, CSTF1, CSTF2T, CTCF, CTNNB1, CTNS, CTSA, CTTN, CTU1, CTU2, CUEDC2,
CUL4A, CUL7, CUTA, CWC25, CYB5R5, CYBA, CYCS, CYP51A1, DARS2, DBF4, DBP, DCAF1, DCAF10, DCAF6, DCBLD1, DCDC1, DCK, DCLRE1C, DCP1A, DCTN1, DCTN5, DDAH2, DDX19A, DDX20, DDX23,
DDX27, DDX31, DDX39A, DDX46, DDX5, DDX51, DDX55, DDX59, DEDD, DEDD2, DEF6, DEF8, DENR, DEPTOR, DERL1, DERL2, DESI2, DFFB, DGAT1, DGCR6L, DGCR8, DGUOK, DHDDS, DHODH, DHPS,
DHRS13, DHX30, DHX35, DHX38, DIAPH1, DIDO1, DLX2, DMAP1, DMWD, DNAAF1, DNAAF11, DNAH14, DNAI4, DNAJA1, DNAJA3, DNAJB11, DNAJB12, DNAJB14, DNAJB6, DNAJB9, DNAJC24, DNAJC8, DNAJC9, DNAL4, DNLZ,
DNM2, DNTTIP1, DOLK, DOLPP1, DPAGT1, DPF2, DPH3, DPH6, DPH7, DPP7, DPP9, DPY19L4, DR1, DROSHA, DSN1, DUS4L, DVL2, DXO, DYNC2I1, DYNC2I2, DYNC2LI1, DYNLT1, DYNLT2, E2F4, E2F7,
E4F1, EAPP, ECH1, ECI1, EDEM3, EDF1, EEF1A1, EEF1E1, EEF2KMT, EEFSEC, EEIG1, EFHC1, EHD3, EIF1, EIF1B, EIF1B-AS1, EIF2B1, EIF2B4, EIF2D, EIF3D, EIF4G1, ELAC1, ELAVL1, ELOA, ELOC,
ELOVL5, ELP1, EMC3, EMC8, EME2, EMG1, EML4, ENDOV, ENSA, ENTPD3-AS1, ENTPD5, EP400, EPB41L4A-AS1, EPM2AIP1, EPN1, EPS15L1, ERH, ERMAP, ERP29, ERP44, ESR2, ETF1, ETV3, EVI5L, EXD2,
EXD3, EXOC2, EXOSC2, EXOSC4, EXOSC7, EZH1, EZH2, FADD, FAF1, FAM120B, FAM161A, FAM193B, FAM76B, FAM86C1P, FAM86C2P, FAM86EP, FANCC, FANCD2, FANK1, FASTK, FASTKD4, FASTKD5, FBH1, FBXL13, FBXO4,
FBXO45, FBXW2, FBXW9, FDPS, FDX2, FEZ2, FIBCD1, FIBP, FIG4, FIS1, FIZ1, FLII, FLT3LG, FN3KRP, FNTB, FOXJ1, FOXK2, FOXRED1, FRG1, FRG1BP, FRS2, FTH1, FUZ, G6PC3, GAA,
GADD45GIP1, GAK, GALNS, GATC, GATD1, GCLC, GDAP2, GEMIN7, GEMIN8P4, GET4, GFER, GGA1, GGNBP1, GHITM, GIT2, GLIDR, GLOD4, GLT8D1, GLTP, GLYR1, GMPPB, GNA12, GNAI3, GNAZ, GNB1L,
GNPTG, GOLGA2, GOLGA4, GON4L, GOPC, GORASP1, GOSR2, GP1BB, GPBP1L1, GPN2, GPR107, GPS2, GRHPR, GRPEL2, GSK3A, GSTK1, GTF2E2, GTF2H3, GTF3C1, GTF3C3, GTF3C4, GTF3C6, GTPBP3, GTPBP4, GUK1,
GUSB, GUSBP11, H3C2, H4C4, HACD2, HASPIN, HCFC1, HCFC1R1, HCG18, HDAC2, HEATR6, HEMK2, HEXA, HEXD, HGS, HINFP, HIPK2, HIRA, HLCS, HMGCL, HMGN2, HMGXB3, HNRNPH1, HNRNPUL2, HNRNPUL2-BSCL2,
HOOK2, HOXC13, HP1BP3, HPCA, HPS1, HSD11B1L, HSDL1, HSF1, HSF2BP, HSPA14, HSPA4, HSPBP1, HSPD1, HSPE1, HSPE1-MOB4, HTRA2, HUS1, IBA57, IBTK, ICMT, IER2, IFT172, IFT20, IGF2R, IGHMBP2,
ILF3, IMP3, IMP4, ING3, ING4, INKA2, INO80, INTS1, INTS10, INVS, IPO11, IPPK, IQCC, IQCH, IRAG1-AS1, IREB2, ISCU, ISG15, ISG20, ITSN2, IWS1, JMJD4, JMJD8, JRK, JUND,
KAT5, KAT6A, KAT7, KATNB1, KATNIP, KBTBD4, KCNAB2, KCTD9, KDM5B, KHDC4, KHDRBS1, KHSRP, KIAA0319L, KIAA0513, KIAA1143, KIAA1586, KIF15, KIF27, KIF9, KLF13, KLHDC10, KLHL11, KLHL12, KLHL18, KLHL21,
KLHL22, KLHL27, KMT2A, KMT2E, KMT2E-AS1, KMT5C, KPNA6, KPTN, KRABD3, KRABD4, KRCC1, LAMA5, LAMP1, LARS2, LATS1, LEKR1, LENG1, LENG8, LHPP, LIN37, LMAN1, LMBRD2, LNX2, LONP1, LPCAT2,
LPCAT3, LPGAT1, LRIF1, LRRC47, LRRC73, LRRC8B, LRRFIP2, LRSAM1, LRWD1, LTN1, LUC7L2, LUC7L3, LUZP6, LYAR, LYPLAL1, LZTR1, MAF1, MAFG, MALAT1, MAN1B1, MAN2C1, MANBAL, MANF, MAP2K5, MAP3K3,
MAPK1, MAPK1IP1L, MAPK8IP3, MAPK9, MAPT, MARCHF8, MATCAP2, MAU2, MAX, MBD1, MBD3, MBLAC2, MBOAT7, MBTPS1, MCAT, MCM10, MCM2, MCM7, MCMBP, MCOLN1, MCUR1, MDN1, MED15, MED23, MED26,
MED4, METTL17, METTL25B, METTL3, METTL5, METTL9, MFAP1, MFN1, MFN2, MFSD1, MGST3, MIB2, MIEN1, MIER1, MIGA1, MILIP, MIMS1, MINDY2, MIPEP, MIR17HG, MIR210, MIR210HG, MIR3178, MIR320A, MIR3661,
MIR3917, MIR4479, MIR4523, MIR4734, MIR4754, MIR663A, MIS12, MIS18A, MKKS, MKS1, MLH1, MLLT11, MMS19, MOK, MON2, MORN1, MPDU1, MPPE1, MRM3, MRPL12, MRPL20, MRPL21, MRPL24, MRPL36, MRPL37,
MRPL39, MRPL4, MRPL45P2, MRPL47, MRPL55, MRPL58, MRPS15, MRPS23, MRPS26, MRPS34, MRRF, MSANTD4, MSRB2, MTCH1, MTCH2, MTERF4, MTFR1L, MTFR2, MTG2, MTHFD2L, MTHFR, MTHFSD, MTIF2, MTMR4, MTMR8,
MTMR9, MTPN, MTX1, MTX2, MVD, MYL12A, MYLIP, MYLK-AS1, MYO9A, MZF1, N4BP1, NACC1, NAGPA, NAPA, NARS1, NAT9, NBPF1, NCBP1, NCBP2, NCDN, NDOR1, NDST2, NDUFA13, NDUFB10, NDUFB2,
NDUFB5, NDUFB9, NDUFC2, NDUFC2-KCTD14, NDUFS3, NDUFS7, NDUFV1, NEAT1, NECAP1, NECAP2, NEK2, NELFB, NEU1, NEURL2, NEURL4, NFE2L1, NFKBIB, NFYA, NIPA2, NIPAL3, NMNAT1, NOC4L, NOD1, NOL7, NOL9,
NOLC1, NOP53, NOXA1, NPHP4, NPLOC4, NPRL3, NPTN, NR2C2, NRDC, NRF1, NSUN2, NT5C3A, NUBP1, NUBP2, NUCB2, NUDC, NUDCD3, NUDT16, NUDT22, NUF2, NUP133, NUP153, NUP155, NUP188, NUP214,
NUP35, NUP42, NUP54, NUP98, NUTF2, OCIAD1, ODAD4, OFD1, OGDH, OGDHL, OS9, OSBP, OSBPL11, OSBPL3, OSBPL8, OTUD3, OXA1L, OXNAD1, P4HB, PA2G4, PABPC1L, PALB2, PARP3, PARS2, PAXBP1-AS1,
PCBD2, PCED1A, PCGF1, PCID2, PCNX2, PDAP1, PDCD2, PDCD5, PDCD6IP, PDCL3, PDE4A, PDE7A, PDF, PDIA4, PDSS1, PEF1, PEX1, PEX10, PEX12, PEX3, PEX7, PGAP2, PGAP6, PGD, PGLS,
PGP, PHB2, PHC3, PHF6, PHLPP1, PI4KA, PIAS2, PIAS4, PIGF, PIGG, PIGP, PIGV, PIGX, PIK3C3, PIN1, PIP4K2C, PKD2L2, PKN2, PKP3, PLAGL2, PLCB3, PLD3, PLEKHA3, PLOD3, PMS2P3,
PNISR, PNKP, PNRC2, PODNL1, POFUT1, POFUT4, POLD1, POLDIP2, POLG, POLH, POLI, POLR1D, POLR2B, POLR2I, POLR2L, POLR2M, POLR3B, POLR3D, POLR3G, POLRMT, POM121C, POU2F1, PPARD, PPFIA1, PPIA,
PPIL1, PPIL2, PPIL4, PPME1, PPOX, PPP1CA, PPP1CB, PPP1R12B, PPP1R12C, PPP1R8, PPP2CA, PPP2R1A, PPP2R3B, PPP2R3C, PPP2R5E, PPP6R1, PRADC1, PRAME, PRC1, PRCC, PRDM4, PRDX6, PREB, PREPL, PRKAB1,
PRKAG1, PRKAR1A, PRKAR2B, PRKN, PRKRIP1, PRMT2, PRMT3, PRORP, PRORSD1P, PRPF38B, PRPF6, PRPSAP1, PRR14, PSAT1, PSCA, PSMB1, PSMB5, PSMC3, PSMC4, PSMD10, PSMD14, PSMD3, PSMD5, PSMD6, PSMD8,
PSME3, PTBP1, PTCD1, PTER, PTGES3, PTK2B, PTOV1, PTPDC1, PTPN11, PTPN23, PTPRU, PTRH1, PTRHD1, PTTG1IP, PURB, PUSL1, PYCR2, PYGO2, QRSL1, QTRT1, QTRT2, RAB11B, RAB11FIP2, RAB1A, RAB23,
RAB31, RAB40C, RAB6A, RACGAP1, RAD1, RAD17, RAD23A, RAD50, RAD9A, RAF1, RALBP1, RANBP1, RANBP2, RBAK, RBBP4, RBBP6, RBCK1, RBM15B, RBM17, RBM18, RBM28, RBM33, RBM45, RBM48, RCAN1,
RCBTB1, RCC1L, RCCD1, RCE1, RCN3, RCOR2, RECQL5, REPIN1, RER1, RETREG3, REV1, RFC2, RFT1, RFX1, RFXANK, RGL1, RGL2, RGS5, RHOT2, RHPN1, RIC8A, RIF1, RIOK3, RLF, RMND1,
RNASEH2C, RNF139, RNF141, RNF166, RNF20, RNF24, RNF44, RNMT, RNPS1, RPA1, RPA2, RPL12, RPL13A, RPL13AP5, RPL18, RPL18A, RPL26L1, RPL27, RPL32, RPL32P3, RPL35, RPL36, RPL37, RPLP2, RPP40,
RPS11, RPS12, RPS13, RPS15A, RPS17, RPS19, RPS19BP1, RPS2, RPS20, RPS26, RPS27L, RPS5, RPS6KB1, RPS6KC1, RPS7, RPUSD1, RRAGC, RRM1, RRP1, RRP1B, RRP36, RRP9, RSF1, RSPH14, RSPH3,
RSRC1, RSU1, RTL8A, RTN4IP1, RTN4R, RUFY2, RUNDC1, RWDD3, S100A13, S100PBP, SACK1G, SACM1L, SAMHD1, SAMM50, SAP30BP, SAR1B, SASS6, SCAF11, SCAF4, SCAF8, SCYL3, SDF2L1, SDF4, SDHAF1, SEC16A,
SEC23B, SEC23IP, SELENOK, SENP5, SEPTIN7, SEPTIN7P9, SERINC5, SF3A2, SF3A3, SF3B4, SF3B5, SFSWAP, SGMS1, SGO1, SGTA, SH3BGR, SH3GL1, SHARPIN, SHPK, SHPRH, SIK1, SIK3, SIPA1L3, SIRT1, SIRT2,
SIRT6, SIVA1, SKAP2, SKIC8, SKP2, SLBP, SLC16A1, SLC17A5, SLC25A20, SLC25A25, SLC25A3, SLC25A4, SLC25A40, SLC25A44, SLC25A51, SLC25A6, SLC27A4, SLC29A1, SLC33A1, SLC33A2, SLC35A3, SLC35A4, SLC35B2, SLC35B4, SLC35E2B,
SLC37A3, SLC38A10, SLC38A12, SLC38A6, SLC38A7, SLC38A9, SLC39A13, SLC39A9, SLC3A2, SLC44A1, SLC5A6, SLC66A3, SLC68A1, SLC6A6, SLC7A5P2, SLC9A1, SLC9A8, SLF2, SLTM, SMARCA4, SMARCC1, SMARCD1, SMCHD1, SMCR8, SMG5,
SMIM11, SMYD4, SNAI3-AS1, SNAP25, SNAP29, SNAP47, SNAPC2, SNHG1, SNHG11, SNHG12, SNHG7, SNHG9, SNORA78, SNORD25, SNRNP35, SNRNP70, SNX17, SNX18, SNX5, SNX8, SOCS5, SP2, SPACA5, SPAG9, SPATA2L,
SPCS1, SPHK2, SPNS1, SPPL3, SPRYD3, SPRYD4, SPSB2, SPSB3, SRD5A1, SRP68, SRP9, SRPRA, SRRM1, SRRM3, SRRT, SRSF2, SSNA1, SSU72, ST7-OT4, STAM2, STARD3, STARD9, STIL, STIP1, STK40,
STMN1, STOML1, STRADB, STX10, STX16, STX16-NPEPL1, STX4, STX5, STXBP3, SUGP1, SUMF1, SUPT20H, SUPT3H, SUPT4H1, SUPT5H, SVBP, SWI5, SYN1, SYNJ1, SYNRG, SYS1, SYS1-DBNDD2, TAB3, TADA3, TAF3,
TAF5L, TAF8, TAF9, TAPT1, TAPT1-AS1, TARBP2, TATDN1, TBC1D13, TBC1D14, TBC1D17, TBC1D2, TBC1D22B, TBC1D7, TBCB, TBCCD1, TBK1, TBL3, TBP, TBXAS1, TCEANC2, TCP1, TECPR1, TENT5C, TGS1, THAP1,
THAP3, THAP5, THAP8, THOC1, THOC6, THSD1P1, TIMM10B, TIMM13, TIMMDC1, TLE3, TLE6, TM9SF1, TM9SF4, TMBIM4, TMED10, TMEM101, TMEM116, TMEM131, TMEM143, TMEM14B, TMEM161B, TMEM165, TMEM167A, TMEM167B, TMEM175,
TMEM203, TMEM217, TMEM219, TMEM222, TMEM242, TMEM33, TMEM53, TMEM59, TMEM68, TMEM79, TMEM9, TMEM94, TMPO, TNFAIP1, TOE1, TOLLIP, TOMM40, TOMM40L, TOP1MT, TOP3A, TOP3B, TOPORS, TOR1A, TOR1B, TP53,
TPD52L2, TPGS1, TPR, TPT1, TRAF2, TRAF4, TRAFD1, TRAK2, TRAPPC10, TRAPPC2, TRAPPC2L, TRAPPC8, TRDMT1, TRIAP1, TRIM23, TRIM28, TRIM35, TRIM4, TRIM52, TRIT1, TRMT112, TRMT13, TRMT2A, TRMT44, TRMT5,
TRMT61B, TRMU, TRNAU1AP, TRPC1, TRPM7, TRPT1, TRUB2, TSEN34, TSEN54, TSLIG1, TSLIG3A, TSPAN17, TSPAN4, TSTD2, TTBK2, TTC13, TTC16, TTC21A, TTC23L, TTC3, TTC31, TTI2, TTLL11, TTPAL, TUBB4B,
TUBB6, TUBD1, TUBG1, TUBGCP6, TUFM, TXNDC15, TXNRD2, TYW1B, TYW2, TYW5, UBA52, UBAC1, UBAP2, UBE2B, UBE2D2, UBE2J2, UBE2L3, UBE2M, UBE2Q1, UBE2S, UBE3A, UBE3C, UBOX5, UBQLN1, UBXN1,
UFC1, UFD1, ULK4, UPF1, UPF2, URB1, URB2, USE1, USF1, USP14, USP16, USP21, USP31, USP42, USP48, USPL1, UTP4, UVRAG, UVSSA, VAMP4, VDAC3, VGF, VIRMA, VKORC1, VMA12,
VMA21, VMA22, VPS13D, VPS16, VPS26A, VPS33A, VPS4B, VPS50, VTA1, WAC, WASHC2A, WASHC2C, WASHC2EP, WDR13, WDR18, WDR27, WDR3, WDR36, WDR37, WDR4, WDR41, WDR53, WDR54, WDR7, WDR70,
WDSUB1, WFDC3, WHRN, WRNIP1, XAB2, XBP1, XPO5, XPOT, XRCC4, YARS2, YIF1A, YJU2B, YKT6, YPEL1, YTHDC2, YTHDF1, ZBTB11, ZBTB14, ZBTB16, ZBTB17, ZBTB21, ZBTB33, ZBTB34, ZBTB40, ZBTB45,
ZBTB49, ZBTB7A, ZC3H11A, ZC3H18, ZC3H3, ZC3H8, ZCCHC2, ZCCHC3, ZCCHC4, ZCCHC9, ZDHHC3, ZDHHC7, ZFP36, ZKSCAN2, ZMAT2, ZMAT3, ZMPSTE24, ZNF160, ZNF175, ZNF180, ZNF181, ZNF182, ZNF184, ZNF2, ZNF252P,
ZNF276, ZNF280D, ZNF281, ZNF292, ZNF3, ZNF326, ZNF331, ZNF341, ZNF35, ZNF384, ZNF398, ZNF41, ZNF425, ZNF428, ZNF445, ZNF484, ZNF487, ZNF497, ZNF501, ZNF507, ZNF524, ZNF579, ZNF583, ZNF585A, ZNF585B,
ZNF586, ZNF593, ZNF600, ZNF624, ZNF630, ZNF665, ZNF687, ZNF688, ZNF689, ZNF74, ZNF740, ZNF746, ZNF747, ZNF764, ZNF767P, ZNF775, ZNF785, ZNF786, ZNF787, ZNF79, ZNF8, ZNF81, ZNHIT1, ZNHIT2, ZNRD2,
ZSCAN20, ZSCAN22, ZSWIM4, ZSWIM8, ZZZ3
